Dync1li2
Mus musculus, miEAA, NPInter mature

microRNAs (12):
mmu-miR-106a-5p, mmu-miR-106b-3p, mmu-miR-17-3p, mmu-miR-20a-3p, mmu-miR-20b-3p, mmu-miR-299a-3p, mmu-miR-465a-3p, mmu-miR-465b-3p, mmu-miR-465c-3p, mmu-miR-6383, mmu-miR-702-3p, mmu-miR-93-3p
